glycerate transmembrane transporter activity
Arabidopsis thaliana, Gene Ontology annotations

Enables the transfer of glycerate from one side of a membrane to the other.

Identifier: GO:1901974
Parent terms: is a carbohydrate transmembrane transporter activity; is a aldonate transmembrane transporter activity
Aspect: molecular function
Evidence codes: IMP mutant phenotype

Genes annotated directly (1):
- LrgB (uncharacterized protein): enables, IMP PMID:23382251
